RBBP4
Homo sapiens, miEAA, NPInter mature

microRNAs (22):
- hsa-miR-7-1-3p
- hsa-miR-885-3p
- hsa-miR-155-3p
- hsa-miR-7-2-3p
- hsa-miR-541-3p
- hsa-miR-582-3p
- hsa-miR-300
- hsa-miR-486-3p
- hsa-miR-874-3p
- hsa-miR-339-5p
- hsa-miR-548d-3p
- hsa-miR-3133
- hsa-miR-1197
- hsa-miR-3159
- hsa-miR-324-3p
- hsa-miR-3192-5p
- hsa-miR-4782-5p
- hsa-miR-381-3p
- hsa-miR-1208
- hsa-miR-1305
- hsa-miR-3065-3p
- hsa-miR-494-3p
